# establishment of cell polarity involved in ameboidal cell migration

Organism: Gallus gallus
Source: Gene Ontology annotations
Aspect: biological process
Evidence codes: IBA biological aspect of ancestor

The specification and formation of anisotropic intracellular organization that contributes to the self-propelled directed movement of an ameboid cell.

Genes annotated directly (3):
- AMOT (angiomotin): involved in, IBA
- AMOTL1 (angiomotin like 1): involved in, IBA
- AMOTL2 (angiomotin like 2): involved in, IBA

Identifier: GO:0003365
Parent terms: is a establishment of cell polarity; part of ameboidal-type cell migration
